GO term: glial cytoplasmic inclusion
Species: Rattus norvegicus
Database: Gene Ontology annotations
Description: Non-membrane-bound cytoplasmic inclusions composed of 10-40 nm granule-coated fibrils. These inclusions have an abnormal accumulation of alpha-synuclein protein and are found in association with multiple system atrophy.
Identifier: GO:0097409
Synonyms: GCI
Parent terms: is a inclusion body
Aspect: cellular component
Evidence codes: IEA electronic annotation; ISO sequence orthology

Genes annotated directly (1):
- Fbxo7 (F-box protein 7): located in, IEA; ISO
